Organism: Gallus gallus
Source: Gene Ontology annotations
Aspect: molecular function
Evidence codes: IEA electronic annotation

Genes annotated directly (3):
- A0A8V0WZG9: enables, IEA
- RAD9A (RAD9 checkpoint clamp component A): enables, IEA
- RAD9B (RAD9 checkpoint clamp component B): enables, IEA

GO term: double-stranded DNA 3'-5' DNA exonuclease activity
Catalysis of the sequential cleavage of mononucleotides from a free 3' terminus of a double-stranded DNA molecule.
Identifier: GO:0008311
Synonyms: double-stranded DNA 3'-5' exodeoxyribonuclease activity
Parent terms: is a 3'-5'-DNA exonuclease activity; is a double-stranded DNA exodeoxyribonuclease activity
